Organism: Homo sapiens
Source: Harmonizome dataset CTD Gene-Chemical Interactions
Set type: chemical
Association: gene-chemical associations by manual literature curation
Measurement: association by literature curation

Genes (8):
ABCB11 CYP2C9 CYSLTR1 CYSLTR2 IL5 LTC4S MGST1 SLC22A9

Set: pranlukast
Link: http://ctdbase.org/detail.go?type=chem&acc=C047681
